Organism: Danio rerio
Source: FishEnrichr library GO Biological Process GeneRIF
Set type: genes linked to the term through PubMed papers that mention both

Genes (10):
- pcdh19 (protocadherin 19)
- cxcl12a (C-X-C motif chemokine ligand 12a)
- hspb1 (heat shock protein family B (small) member 1)
- pknox1.1 (pbx/knotted 1 homeobox 1.1)
- cdh6 (cadherin 6)
- prickle1b (prickle homolog 1b)
- rest (RE1-silencing transcription factor)
- pcdh17 (protocadherin 17)
- foxa2 (forkhead box A2)
- scrib (scribble planar cell polarity protein)

Gene set: facial nucleus development (GO:0021754)
